Organism: Homo sapiens
Source: Enrichr library PFOCR Pathways 2023
Set type: genes read from a pathway figure of a published paper
Resource: https://pfocr.wikipathways.org/

Genes (12):
CCL19 CCL19-PS1 CCL20 CCL25 GM12407 GM21104 GM2564 IL10 IL16 LTBR MADCAM1 RELB

Gene list: PMC3079800 F1
Study: PMC3079800
